# positive regulation of Notch signaling pathway

Organism: Homo sapiens
Source: miEAA, miRPathDB GO Biological process mature

microRNAs (7):
- hsa-miR-146a-5p
- hsa-miR-4428
- hsa-miR-34a-5p
- hsa-miR-200b-3p
- hsa-miR-200c-3p
- hsa-miR-199b-5p
- hsa-miR-524-5p
